Organism: Homo sapiens
Source: Probes & Drugs

Targets (9):
- ADRA1A (adrenoceptor alpha 1A): biochemical pActivity 7.4; cellular pActivity 7.4
- ADRA1B (adrenoceptor alpha 1B): biochemical pActivity 7.5; cellular pActivity 7.5
- CYP2D6 (cytochrome P450 family 2 subfamily D member 6 (gene/pseudogene)): biochemical pActivity 7.4
- CYP3A4 (cytochrome P450 family 3 subfamily A member 4): biochemical pActivity 6.52
- HRH1 (histamine receptor H1): antagonist; biochemical pActivity 7.8; cellular pActivity 8.55
- HRH2 (histamine receptor H2): biochemical pActivity 5.0
- HRH3 (histamine receptor H3): antagonist; biochemical pActivity 9.6; cellular pActivity 9.6; drug target
- HRH4 (histamine receptor H4): biochemical pActivity 5.0
- KCNH2 (potassium voltage-gated channel subfamily H member 2): biochemical pActivity 7.3; cellular pActivity 7.3

Compound: GSK-1004723
